asbestosis
Mus musculus, Rat Genome Database disease ontology annotations

A pneumoconiosis caused by inhalation and retention of asbestos fibers.

Identifier: DOID:10320
Synonyms: Asbestoses; Idiopathic Interstitial Pneumonitis - from Asbestos Exposure; Pulmonary Fibrosis - from Asbestos Exposure
Parent terms: is a pneumoconiosis
Evidence codes: EXP inferred from experiment; IEP expression pattern; IMP mutant phenotype; ISO sequence orthology

Genes annotated directly (21):
- Gstt1 (glutathione S-transferase, theta 1): ISO from CTD PMID:17563610
- Tnf (tumor necrosis factor): ISO from CTD PMID:20486865
- Prdx1 (peroxiredoxin 1): ISO from CTD PMID:22537621
- Prdx2 (peroxiredoxin 2): ISO from CTD PMID:22537621
- Clca1 (chloride channel accessory 1): IEP PMID:17637221
- Gstm1 (glutathione S-transferase, mu 1): susceptibility, ISO PMID:9055949
- Il1b (interleukin 1 beta): ISO from CTD PMID:8473757
- Cyp2e1 (cytochrome P450, family 2, subfamily e, polypeptide 1): ISO PMID:20514434
- Atf6 (activating transcription factor 6): ISO from CTD PMID:25324550
- Nlrp3 (NLR family, pyrin domain containing 3): ISO from CTD PMID:24142982
- Arg1 (arginase, liver): ISO from CTD PMID:26699812
- Tpm4 (tropomyosin 4): ISO from CTD PMID:22537621
- Hspa5 (heat shock protein family A (Hsp70) member 5): ISO from CTD PMID:25324550
- Spp1 (secreted phosphoprotein 1): ISO from CTD PMID:16221779
- Tnc (tenascin C): ISO PMID:10950882
- Ephx1 (epoxide hydrolase 1, microsomal): susceptibility, ISO PMID:17159790
- Chit1 (chitinase 1): ISO PMID:19347743
- Cfd (complement factor D): ISO from CTD PMID:22832039
- Nos2 (nitric oxide synthase 2, inducible): IMP PMID:12160931; ISO PMID:12051993; ISO from CTD PMID:12160931
- Ddit3 (DNA-damage inducible transcript 3): ISO from CTD PMID:25324550
- Retnla (resistin like alpha): EXP from CTD PMID:26699812
